LETM1 (Homo sapiens): relations recorded in curated interaction databases

LETM1 interacts with AARS2 (BioGRID) [PMID 34079125]; ACAD9 (BioGRID) [PMID 32877691]; ACOT9 (BioGRID) [PMID 31536960]; AGPS (BioGRID) [PMID 31536960]; AIFM1 (IntAct/BioGRID) [PMID 29568061, 34079125]; AKAP1 (BioGRID) [PMID 34079125]; APOE (BioGRID) [PMID 31536960]; APOO (BioGRID) [PMID 32877691]; ARF6 (BioGRID) [PMID 34079125]; ASPH (BioGRID) [PMID 31536960]; ASS1 (BioGRID) [PMID 35271311]; ATP2A2 (BioGRID) [PMID 35831314]; ATP5F1C (BioGRID) [PMID 31536960]; ATP6V0D1 (IntAct/BioGRID) [PMID 28514442]; AUH (BioGRID) [PMID 32877691]; AURKAIP1 (IntAct/BioGRID) [PMID 29568061]; B3GNT2 (BioGRID) [PMID 33961781]; BCS1L (IntAct) [PMID 18628306]; BIRC3 (BioGRID) [PMID 30948266]; C12orf57 (BioGRID) [PMID 22939629]; C15orf48 (BioGRID) [PMID 27499296]; C1QBP (BioGRID) [PMID 32877691]; C3orf52 (BioGRID) [PMID 33961781]; C8orf82 (BioGRID) [PMID 32877691]; C9orf78 (BioGRID) [PMID 35241646].
LETM1 interacts with CABCOCO1 (BioGRID) [PMID 33961781]; CALR (IntAct/BioGRID) [PMID 30021884]; CARTPT (BioGRID) [PMID 33961781]; CCDC90B (BioGRID) [PMID 32877691]; CDK7 (BioGRID) [PMID 36042349]; CDKAL1 (BioGRID) [PMID 33961781]; CENPM (BioGRID) [PMID 33961781]; CEP43 (BioGRID) [PMID 33961781]; CFTR (IntAct) [PMID 36012204]; CHCHD1 (BioGRID) [PMID 32877691]; CLEC14A (BioGRID) [PMID 23979707]; CLIP1 (BioGRID) [PMID 35271311]; CLPP (BioGRID) [PMID 31056398, 32628020]; COQ9 (BioGRID) [PMID 27499296]; COX14 (IntAct/BioGRID) [PMID 29568061]; COX15 (BioGRID) [PMID 32877691]; COX4I1 (BioGRID) [PMID 34079125]; COX8A (BioGRID) [PMID 34079125]; CRYAA (BioGRID) [PMID 33961781]; CRYZ (BioGRID) [PMID 32877691]; CS (BioGRID) [PMID 32877691, 34079125]; CYB5R1 (BioGRID) [PMID 31536960]; CYB5R3 (BioGRID) [PMID 31536960]; CYP1A1 (IntAct/BioGRID) [PMID 26186194, 28514442, 33961781]; DDB1 (BioGRID) [PMID 35271311].
LETM1 interacts with DDX28 (BioGRID) [PMID 32877691]; DNAJA3 (BioGRID) [PMID 33957083]; DNAJB1 (BioGRID) [PMID 33961781]; DNAJB6 (BioGRID) [PMID 33961781]; DNAJC15 (BioGRID) [PMID 33957083]; DNAJC19 (BioGRID) [PMID 33957083]; DNAJC28 (BioGRID) [PMID 33957083]; DNAL4 (BioGRID) [PMID 33961781]; EFTUD2 (BioGRID) [PMID 28515276]; EP300 (BioGRID) [PMID 33742100]; EXD2 (BioGRID) [PMID 32877691]; FAM234A (BioGRID) [PMID 33961781]; FASTKD2 (BioGRID) [PMID 32877691]; FASTKD3 (BioGRID) [PMID 32877691]; FASTKD5 (BioGRID) [PMID 32877691]; FGB (IntAct/BioGRID) [PMID 28514442, 33961781]; FHIP2B (IntAct) [PMID 34882091]; FSD2 (BioGRID) [PMID 33961781]; FTL (BioGRID) [PMID 33961781]; GATD3 (BioGRID) [PMID 32877691]; GFM1 (BioGRID) [PMID 32877691]; GFM2 (BioGRID) [PMID 32877691]; GRSF1 (BioGRID) [PMID 29395067, 32877691]; GSX1 (BioGRID) [PMID 33961781]; H2AP (BioGRID) [PMID 33961781].
LETM1 interacts with HADHA (BioGRID) [PMID 31536960]; HDAC2 (BioGRID) [PMID 30737378]; HEATR3 (BioGRID) [PMID 35271311]; HINT2 (BioGRID) [PMID 32877691]; HSCB (BioGRID) [PMID 33957083]; HSD3B2 (IntAct/BioGRID) [PMID 28514442]; HSPA9 (BioGRID) [PMID 33957083]; HSPB1 (BioGRID) [PMID 30669930]; HSPD1 (IntAct/BioGRID) [PMID 29568061]; HTRA2 (IntAct/BioGRID) [PMID 31617661]; ICE2 (BioGRID) [PMID 33961781]; IFITM3 (IntAct/BioGRID) [PMID 30833792]; ILF3 (BioGRID) [PMID 22939629]; IMMP1L (IntAct/BioGRID) [PMID 31617661]; IMMP2L (IntAct/BioGRID) [PMID 31617661]; JUN (IntAct) [PMID 25609649]; KIF14 (BioGRID) [PMID 31586073]; KRTAP6-2 (IntAct/BioGRID) [PMID 32296183]; LACTB (IntAct/BioGRID) [PMID 31617661]; LATS2 (BioGRID) [PMID 24255178]; LONP1 (BioGRID) [PMID 32877691]; LRPPRC (BioGRID) [PMID 32877691]; LRRC14B (BioGRID) [PMID 33961781]; LRRK2 (IntAct) [PMID 31046837]; LYPD4 (IntAct/BioGRID) [PMID 28514442].
LETM1 interacts with MAP1LC3B (BioGRID) [PMID 31006538]; MAPK6 (IntAct/BioGRID) [PMID 26972000]; MAPT (IntAct) [PMID 35063084]; MCC (IntAct) [PMID 17353931]; MCU (BioGRID) [PMID 32877691]; MCUB (BioGRID) [PMID 32877691]; MCUR1 (BioGRID) [PMID 32877691]; MDH2 (BioGRID) [PMID 32877691]; METTL15 (BioGRID) [PMID 32877691]; METTL17 (BioGRID) [PMID 32877691]; MGST3 (IntAct) [PMID 29568061]; MLC1 (BioGRID) [PMID 33961781]; MND1 (BioGRID) [PMID 33961781]; MRM1 (BioGRID) [PMID 29568061]; MRPL11 (BioGRID) [PMID 32877691]; MRPL58 (IntAct/BioGRID) [PMID 20186120, 32877691]; MRPS11 (IntAct/BioGRID) [PMID 28514442]; MRPS12 (BioGRID) [PMID 32877691]; MRPS26 (BioGRID) [PMID 32877691]; MRRF (BioGRID) [PMID 32877691]; MTERF3 (BioGRID) [PMID 32877691]; MTFMT (BioGRID) [PMID 32877691]; MTG1 (BioGRID) [PMID 32877691]; MTG2 (BioGRID) [PMID 32877691]; MTIF2 (BioGRID) [PMID 32877691].
LETM1 interacts with MTIF3 (BioGRID) [PMID 32877691]; MTNAP1 (BioGRID) [PMID 32877691]; MTRES1 (BioGRID) [PMID 32877691]; MTRF1 (BioGRID) [PMID 32877691]; MTRF1L (BioGRID) [PMID 32877691]; MTRFR (BioGRID) [PMID 32877691]; MYH9 (BioGRID) [PMID 35271311]; MYLK4 (BioGRID) [PMID 33961781]; NDUFA4 (BioGRID) [PMID 27499296]; NGRN (BioGRID) [PMID 32877691]; NTNG1 (BioGRID) [PMID 33961781]; NTRK1 (BioGRID) [PMID 25921289]; OGDH (BioGRID) [PMID 31536960]; OGT (BioGRID) [PMID 32994395]; OMA1 (IntAct/BioGRID) [PMID 31617661]; OPTN (BioGRID) [PMID 33961781]; OR2T10 (BioGRID) [PMID 33961781]; OSGEP (BioGRID) [PMID 33961781]; OTC (BioGRID) [PMID 32877691]; OTUB1 (IntAct) [PMID 26752685]; PARL (IntAct/BioGRID) [PMID 31617661]; PCDHGB4 (IntAct/BioGRID) [PMID 28514442, 33961781]; PDHA1 (BioGRID) [PMID 34079125]; PDK1 (IntAct/BioGRID) [PMID 29568061]; PEX19 (BioGRID) [PMID 33961781].
LETM1 interacts with PEX3 (BioGRID) [PMID 34079125]; PHB2 (BioGRID) [PMID 34079125]; PHGDH (BioGRID) [PMID 35271311]; PIPSL (BioGRID) [PMID 33961781]; PLEKHA4 (BioGRID) [PMID 31091453]; PMPCA (BioGRID) [PMID 32877691]; PMPCB (BioGRID) [PMID 32877691]; PPL (IntAct/BioGRID) [PMID 30021884]; PPM1A (IntAct/BioGRID) [PMID 27880917]; PREB (BioGRID) [PMID 31536960]; PRNP (BioGRID) [PMID 36543142]; PSMA3 (IntAct/BioGRID) [PMID 25416956]; PTPMT1 (BioGRID) [PMID 27499296]; RAB5B (BioGRID) [PMID 31536960]; RAB7A (BioGRID) [PMID 31536960]; RABIF (BioGRID) [PMID 33961781]; RCL1 (BioGRID) [PMID 33961781]; RER1 (BioGRID) [PMID 35271311]; RHOA (BioGRID) [PMID 31871319]; RHOG (BioGRID) [PMID 31871319]; RIN3 (IntAct/BioGRID) [PMID 32552912]; RMND1 (BioGRID) [PMID 32877691]; RNF19B (IntAct/BioGRID) [PMID 28514442]; RNF4 (BioGRID) [PMID 29180619]; RPL35A (BioGRID) [PMID 33961781].
LETM1 interacts with RPUSD3 (BioGRID) [PMID 32877691]; RPUSD4 (BioGRID) [PMID 32877691]; RTN1 (BioGRID) [PMID 33961781]; RTN4 (BioGRID) [PMID 35271311]; SCCPDH (BioGRID) [PMID 31536960]; SCO1 (IntAct/BioGRID) [PMID 29568061]; SERBP1 (BioGRID) [PMID 33961781]; SFXN1 (IntAct/BioGRID) [PMID 29568061, 34079125]; SGK1 (IntAct) [PMID 17353931]; SLC25A20 (BioGRID) [PMID 31536960]; SLC25A51 (BioGRID) [PMID 32877691]; SLIRP (BioGRID) [PMID 32877691]; SNAP29 (BioGRID) [PMID 33961781]; SNRNP27 (IntAct/BioGRID) [PMID 28514442, 33961781]; SSBP1 (BioGRID) [PMID 32877691]; SURF1 (BioGRID) [PMID 32877691]; SYNCRIP (BioGRID) [PMID 22939629]; SYT6 (BioGRID) [PMID 33961781]; TACO1 (BioGRID) [PMID 32877691]; TBK1 (IntAct/BioGRID) [PMID 21903422]; TBRG4 (BioGRID) [PMID 32877691]; TEFM (BioGRID) [PMID 32877691]; TFAM (BioGRID) [PMID 32877691]; TIMM29 (BioGRID) [PMID 32877691]; TIMMDC1 (BioGRID) [PMID 33961781].
LETM1 interacts with TMEM183A (BioGRID) [PMID 33961781]; TMEM70 (BioGRID) [PMID 32877691]; TRAP1 (BioGRID) [PMID 34079125]; TREML2 (BioGRID) [PMID 33961781]; TRIM33 (BioGRID) [PMID 36261009]; TRIM67 (BioGRID) [PMID 36215168]; TRMT61B (IntAct/BioGRID) [PMID 29568061]; TRUB2 (BioGRID) [PMID 32877691]; TSFM (BioGRID) [PMID 32877691]; TUBB4B (BioGRID) [PMID 33961781]; TUFM (BioGRID) [PMID 32877691]; UBE2Q2 (BioGRID) [PMID 33961781]; UBQLN1 (BioGRID) [PMID 30442662]; UBQLN2 (BioGRID) [PMID 30442662]; UNC93B1 (IntAct/BioGRID) [PMID 30833792]; USP47 (IntAct/BioGRID) [PMID 28514442, 33961781]; VIRMA (BioGRID) [PMID 29507755]; VWA8 (BioGRID) [PMID 32877691]; WIF1 (BioGRID) [PMID 33961781]; ZNF76 (IntAct/BioGRID) [PMID 32296183]; ZRANB1 (BioGRID) [PMID 35944360].